Berberis wilsoniae: curated Gene Ontology annotations
Source: UniProt-GOA
Evidence codes: EXP inferred from experiment; IDA direct assay

FAD binding (molecular function, GO:0071949)
- F1BVB6 (Tetrahydroberberine oxidase): enables, IDA PMID:3402447

tetrahydroberberine oxidase activity (molecular function, GO:0050328)
- F1BVB6: enables, IDA PMID:3402447; enables, EXP PMID:21327819
